mevalonate transport (GO:0015728)
Homo sapiens, miEAA, GO Annotations indirect mature

microRNAs (127):
hsa-miR-5100, hsa-miR-6814-5p, hsa-miR-7162-3p, hsa-miR-3972, hsa-miR-6783-3p, hsa-miR-3663-3p, hsa-miR-5194, hsa-miR-6124, hsa-miR-484, hsa-miR-552-5p, hsa-miR-939-3p, hsa-miR-6504-3p, hsa-miR-548az-3p, hsa-miR-3680-3p, hsa-miR-380-5p, hsa-miR-6852-5p, hsa-miR-129-5p, hsa-miR-924, hsa-miR-30d-3p, hsa-miR-6866-3p, hsa-miR-23b-3p, hsa-miR-4451, hsa-miR-4294, hsa-miR-656-3p, hsa-miR-548ah-3p,
hsa-miR-4423-5p, hsa-miR-3714, hsa-miR-4719, hsa-miR-3681-3p, hsa-miR-513a-5p, hsa-miR-3194-3p, hsa-miR-431-5p, hsa-miR-3529-5p, hsa-miR-548a-3p, hsa-miR-563, hsa-miR-33a-3p, hsa-miR-488-3p, hsa-miR-576-5p, hsa-miR-1914-3p, hsa-miR-548j-3p, hsa-miR-655-5p, hsa-miR-890, hsa-miR-8055, hsa-miR-506-3p, hsa-miR-374a-5p, hsa-miR-29c-3p, hsa-miR-128-3p, hsa-miR-3117-5p, hsa-miR-1343-3p, hsa-miR-1202,
hsa-miR-6815-3p, hsa-miR-6761-5p, hsa-miR-548ae-3p, hsa-miR-6792-5p, hsa-miR-374b-5p, hsa-miR-5582-3p, hsa-miR-744-3p, hsa-miR-33b-5p, hsa-miR-5002-5p, hsa-miR-27a-3p, hsa-miR-7151-3p, hsa-miR-7850-5p, hsa-miR-377-5p, hsa-miR-29b-3p, hsa-miR-548ar-3p, hsa-miR-892c-5p, hsa-miR-936, hsa-miR-320a-3p, hsa-miR-506-5p, hsa-miR-302a-5p, hsa-miR-367-5p, hsa-miR-6501-5p, hsa-miR-5006-5p, hsa-miR-1267, hsa-miR-548am-3p,
hsa-miR-6864-3p, hsa-miR-376a-3p, hsa-miR-3978, hsa-miR-4650-3p, hsa-miR-8060, hsa-miR-7109-3p, hsa-miR-5003-3p, hsa-miR-4438, hsa-miR-6074, hsa-miR-5691, hsa-miR-4503, hsa-miR-548aq-3p, hsa-miR-425-5p, hsa-miR-5582-5p, hsa-miR-216a-3p, hsa-miR-1972, hsa-miR-27b-3p, hsa-miR-548m, hsa-miR-4733-5p, hsa-miR-548f-3p, hsa-miR-6730-5p, hsa-miR-5681a, hsa-miR-3148, hsa-miR-4324, hsa-miR-29a-3p,
hsa-miR-6738-5p, hsa-miR-6742-3p, hsa-miR-4307, hsa-miR-190a-3p, hsa-miR-6805-3p, hsa-miR-548e-3p, hsa-miR-615-3p, hsa-miR-3936, hsa-miR-605-5p, hsa-miR-376a-2-5p, hsa-miR-30a-3p, hsa-miR-3672, hsa-miR-379-5p, hsa-miR-6086, hsa-miR-5011-5p, hsa-miR-3942-3p, hsa-miR-7154-5p, hsa-miR-30e-3p, hsa-miR-302c-5p, hsa-miR-376a-5p, hsa-miR-124-3p, hsa-miR-4755-3p, hsa-miR-3910, hsa-miR-548x-3p, hsa-miR-188-5p,
hsa-miR-33a-5p, hsa-miR-548aj-3p
